Organism: Homo sapiens
Source: ChEA3, Enrichr query co-occurrence library
Content: the 300 genes that most often appear with the factor in gene lists submitted for enrichment analysis

Co-occurring genes (298):
MRPS12 POLR1G BHLHE40 EGR1 ABCB1 POLR1B NCOA3 HOOK2 MRPS7 ZNF668 CDC6 SIVA1 LRIG1 CDC25A ZNF48 PKN1 GDF15 SRCAP METTL1 FEM1C GET3 TOMM40 ARMC6 UBE2S IRGQ
RRP12 ECE2 PRKCSH ELOF1 FANCA RRS1 POLR2I IGF2BP3 POP7 GNPDA1 CCDC86 DNPEP GEMIN4 RANGAP1 POLR3K TRMT61A PPAN ID3 SPPL2B MYC MRPL41 CISD2 NFKBIB EPRS1 IRF2BP1
DHCR7 B3GNT2 ITM2C PRNP TGIF1 JUN THAP7 TRAF3 TUBA4A BIRC5 TFAM CDCA5 CEBPB HSPBP1 MAZ GEMIN6 JUNB RCC1 MALSU1 GRWD1 BRIX1 RFC4 EXOSC4 EXOSC5 RHOB
POLR1C RBM14 WDR74 SPOUT1 PDPK1 SDF2L1 SMIM29 ID1 SPHK2 E2F3 CKS2 ATF4 DCTPP1 DDIT3 SERPINB8 MCM10 SLC25A25 GPATCH4 CHEK2 AKT1S1 DNAJB1 KCNH4 MBD3 NEURL1 NOLC1
CLPTM1 SLC7A5 RPS6KB2 FEN1 TIMM13 METTL13 OIP5 DHODH HINFP LSM7 PTRH2 INTS6 ACIN1 JUND RPUSD2 LMNA SLC1A5 GC LDLR PITRM1 THOP1 TSR1 TK1 COMMD5 LYAR
ZNF428 DHX34 ETF1 RUVBL2 MRPL13 DDIT4 HMGA1 TIMM44 CTDSP2 RNF126 CD44 NCOR2 MSRB1 SNAPC4 GINS1 PXDN TRIAP1 VPS37B COA4 POLR2L NR2F6 CCDC51 POPDC1 CITED2 TMEM97
POLR3H IER3 PIGU MAEA TSEN2 URB2 DDX21 DOHH MRM3 DUSP12 CHPF ERI3 DPH2 TMEM115 CDK5R1 RPUSD1 ZNF480 TEDC2 GADD45B EXOSC2 DDX51 MAT2A TIMM50 ADM AURKB
H2BC12 ZBTB9 THNSL1 FASTKD5 SMG5 TNPO2 DDX28 ILF3 MYBBP1A LRRC14 TBL3 ZNF74 ZNF593 MCAT MFSD12 EXO1 SLC39A1 SETMAR EMG1 XRCC1 DPYSL2 FOS UBALD1 CENPQ ARL2
SRMS OSER1 PGF NOP16 EEF1D TWNK CIRBP UCK2 HHAT CLP1 NAT10 STOML2 PRMT1 CARM1 H2AX CDCA4 SEH1L TP53RK ZNF526 PAICS GINS2 RARA ZSCAN29 NAA15 MELTF
TRIP6 ZNF3 RNASE3 TEAD4 NAPSA NR2F2 PHF23 ATP5MC1 PMM2 AKAP8 ZFP36L2 ZNF787 STOML1 TIMM10 SLC35C1 ARFRP1 FAM20C PLAUR PSMC4 FBXL19 BANP RSL24D1 RRP1B EIF5A JMJD4
GPS1 DNAAF2 SRRM5 SAC3D1 PPP1R15A DIDO1 DDOST MRTO4 SLC7A1 LENG1 PKM TMED1 SOX4 YJU2 ESRRA PUS1 CHD6 MCM7 ZFP36 DDX49 RFX1 IER2 RRP9 GNL3 REC8
CBX6 CARHSP1 TRA2B WDR4 TCF7L2 B3GAT3 ZNF646 HILPDA PTP4A3 FBXO28 AGTRAP KLHL21 FSCN1 TIMCC PAK4 PRR12 BMAL1 FARSA HSPA8 BSG POLR2E MRPL12 HEATR1

Transcription factor: ZNF576 (zinc finger protein 576)
